Pathway: APEX1-Independent Resolution of AP Sites via the Single Nucleotide Replacement Pathway
Species: Rattus norvegicus
Database: Reactome, Enrichment Map gene sets
Identifier: R-RNO-5649702.1
Note: members projected from human orthologs

Genes (7):
Lig3, Neil1, Neil2, Ogg1, Pnkp, Polb, Xrcc1
